GO term: response to fibroblast growth factor
Species: Canis lupus familiaris
Database: Gene Ontology annotations
Description: Any process that results in a change in state or activity of a cell or an organism (in terms of movement, secretion, enzyme production, gene expression, etc.) as a result of a fibroblast growth factor stimulus.
Identifier: GO:0071774
Synonyms: response to FGF stimulus; response to fibroblast growth factor stimulus
Parent terms: is a response to growth factor
Child terms with annotated genes: cellular response to fibroblast growth factor stimulus (45)
Aspect: biological process
Evidence codes: IEA electronic annotation

Genes annotated directly (1):
- NPR2 (natriuretic peptide receptor 2): involved in, IEA

Further genes annotated to more specific terms (45):
A0A8I3NHF3, CEP57, CHRD, CHURC1, CXCL13, CXCL8, DLL4, DSTYK, EGR3, FGF1, FGF10, FGF16, FGF17, FGF19, FGF20, FGF21, FGF22, FGF23, FGF3, FGF4, FGF5, FGF6, FGF8, FGF9, FGFR1,
FGFR2, FGFR3, FGFR4, FGFRL1, FLRT1, FLRT2, FLRT3, FRS2, FRS3, IQGAP1, ITGB1BP1, KL, NDNF, NOG, SHCBP1, TBX2, TRIM71, ZFP36, ZFP36L1, ZFP36L2
